Pathway: Biotin transport and metabolism
Species: Rattus norvegicus
Database: Reactome, Enrichment Map gene sets
Identifier: R-RNO-196780.1
Note: members projected from human orthologs

Genes (11):
Acacb, Pc, Mccc2, Btd, Mccc1, Pccb, Acaca, Hlcs, Slc5a6, Pcca, Pdzd11
